# GOBP_GLYCEROL_METABOLIC_PROCESS

Organism: Homo sapiens
Source: MSigDB 2026.2.Hs, GO biological process

glycerol metabolic process

Members (12):
LEP TKFC GK GK2 PGP COQ2 ANGPTL3 GK5 GOT1 COQ3 GPD2 PCK1

Exact source: GO:0006071
